neural fold bending
Canis lupus familiaris, Gene Ontology annotations

The morphogenesis of the neural fold elevations that results in the movement of the tips of the elevations towards each other in order to fuse.

Identifier: GO:0021503
Parent terms: is a embryonic morphogenesis; is a morphogenesis of an epithelial fold; part of neural fold formation
Aspect: biological process
Evidence codes: IEA electronic annotation

Genes annotated directly (1):
- LUZP1 (leucine zipper protein 1): involved in, IEA
